substance dependence
Homo sapiens, Rat Genome Database disease ontology annotations

A substance-related disorder that involves the continued use of alcohol or other drugs despite problems related to use of the substance.

Identifier: DOID:9973
Synonyms: substance addiction
Parent terms: is a substance-related disorder
Child terms with annotated genes: alcohol dependence (134); nicotine dependence (80); drug dependence (151)
Evidence codes: IEP expression pattern; ISO sequence orthology

Genes annotated directly (2):
- CREB1 (cAMP responsive element binding protein 1): treatment, ISO PMID:27713001
- FOSB (FosB proto-oncogene, AP-1 transcription factor subunit): IEP PMID:27494187

Further genes annotated to more specific terms (246):
GABBR2, HTR1A, ALK, RGS7, CALM3, NGFR, CHRNB3, NOS1, TH, ADRA2A, SMARCA4, GRIA2, GABRA2, CRHBP, SRCIN1, GSTP1, ADCYAP1, CRHR1, SLC6A4, CXCL8, PITRM1, NPY2R, SIRT1, CLOCK, GRIA3,
TAS2R16, GAD1, ADCY3, OPRL1, DRD1, FMN1, GABRB3, GRIN2A, NPS, NPY5R, NTRK2, CHRNA5, CYP2C9, GRIA1, OPRK1, NPSR1, GRM2, RGS4, GABRG2, CHRNA6, MC4R, RGS6, NGF, BMAL1, NKAIN2,
CNR1, RPTOR, BCHE, AVPR1B, EGR1, ADRA1A, SLC6A1, APBB1, CHRNB2, MAPK3, POMC, ADH1B, GRM5, BPTF, NRM, COMT, FYN, KCNJ6, HTR2A, CCSER1, GAD2, PDE4B, TTC9, DGCR8, PLEKHG1,
NR3C1, AGT, TNF, PENK, CRH, COL21A1, TPH1, AGO2, AVP, EGFR, SLC6A2, FAS, GRIN2B, GALR1, BAX, SMAD3, ARVCF, OPRD1, AR, CPE, TTC12, CARTPT, NR3C2, CYP2D6, HCRT,
MMP9, GRK6, NAV3, OPRM1, CYP2C19, HOMER1, DBI, CYP2A6, SIGMAR1, GEMIN4, KLHL5, SLC1A2, TLR3, DRD4, NTS, GPSM1, AP2M1, ADH1C, CYP2E1, NCAM1, ANKK1, DDC, TBX19, MAPK1, IL1RN,
NUCB2, PER2, CRP, LEP, DHRS7, CNR2, FKBP5, ABCB1, CHRNA7, LYSMD3, LRRC7, PKP2, RAPGEF3, HTR2C, MANEA, BMPER, GABRD, FOS, PPBP, NRXN3, DRD2, GRIN1, BCL2, NAPEPLD, HMGB1,
LCP1, MIR218-2, FAAH, ATP2B1, CHRNB4, SRD5A1, TENM3, KCNB2, SLC7A11, ABAT, TRPV1, CAMK4, RETN, DAGLA, CALM1, AGO1, BMAL2, VWF, PDYN, CHRM5, CHRM2, GGT1, SIRT2, HTR1B, RELA,
SLC29A1, MAPT, VEGFA, C3, NRG1, AKR1C3, RAD52, GPHN, HINT1, ANGPT1, DRD3, CHAT, HTR3A, AKT1, ADH4, CTNNB1, AHR, C9, LHB, ACVR2A, RABEP2, HOMER2, TACR3, ARC, ARRB2,
NTSR1, CES1, SLC6A3, SLC2A1, NSF, CYP2B6, PNOC, IL6, CALM2, DLG4, OXTR, GRM8, TLR4, FIGNL1, MGLL, BDNF, CCK, FADD, DDR2, APP, TPH2, TLR2, CACNA1C, GRM1, GRK2,
ACHE, ALDH2, PKNOX2, NPY, RACK1, GABBR1, CHRNA4, GSTT1, RGS11, CHRNA3, GAL, GDNF, PRL, H19, PRMT6, CYP3A4, ADIPOQ, CDK20, EGLN2, NPY1R, APC2
